morphology variant WBPhenotype:0000520
Caenorhabditis elegans, WormEnrichr library RNAi Phenotypes WormBase 2018

Set type: genes associated with a phenotype

Genes (19):
- epi-1 (Laminin-like protein epi-1)
- F29B9.5 (Thioredoxin domain-containing protein)
- K12C11.1 (Peptidase M24 domain-containing protein;Xaa-Pro dipeptidase)
- mag-1 (Protein mago nashi homolog)
- ned-8 (Ubiquitin-like protein NEDD8)
- sbp-1 (Processed sterol regulatory element binding protein sbp-1)
- skr-10 (Skp1-related protein)
- skr-7 (Skp1-related protein)
- skr-8 (Skp1-related protein)
- skr-9 (Skp1-related protein)
- smo-1 (Small ubiquitin-related modifier)
- spl-1 (Sphingosine-1-phosphate lyase)
- tat-2 (Phospholipid-transporting ATPase)
- tat-3 (Phospholipid-transporting ATPase)
- tat-4 (Phospholipid-transporting ATPase)
- tat-5 (Phospholipid-transporting ATPase;putative phospholipid-transporting ATPase tat-5)
- ubc-12 (NEDD8-conjugating enzyme ubc-12)
- ubc-14 (Ubiquitin-conjugating enzyme E2 G2)
- ubc-9 (SUMO-conjugating enzyme UBC9)
